Gene list: urinary bladder smooth muscle
Species: Homo sapiens
Database: Harmonizome dataset TISSUES Text-mining Tissue Protein Expression Evidence Scores
Set type: tissue
Association: protein-tissue associations from automated text-mining of biomedical literature
Measurement: association by text-mining

Genes (63):
- KCNMA1 (potassium calcium-activated channel subfamily M alpha 1)
- KCNG2 (potassium voltage-gated channel modifier subfamily G member 2)
- TACR2 (tachykinin receptor 2)
- RYR1 (ryanodine receptor 1)
- TRPM4 (transient receptor potential cation channel subfamily M member 4)
- CALD1 (caldesmon 1)
- P2RX1 (purinergic receptor P2X 1)
- PPP1R14A (protein phosphatase 1 regulatory inhibitor subunit 14A)
- MYLK (myosin light chain kinase)
- KCNG1 (potassium voltage-gated channel modifier subfamily G member 1)
- MYL12A (myosin light chain 12A)
- PPP1R12A (protein phosphatase 1 regulatory subunit 12A)
- MYO1A (myosin IA)
- ADRB3 (adrenoceptor beta 3)
- VPS72 (vacuolar protein sorting 72 homolog)
- CHRM3 (cholinergic receptor muscarinic 3)
- AASDHPPT (aminoadipate-semialdehyde dehydrogenase-phosphopantetheinyl transferase)
- KCNN3 (potassium calcium-activated channel subfamily N member 3)
- SLC8A1 (solute carrier family 8 member A1)
- ATP2A2 (ATPase sarcoplasmic/endoplasmic reticulum Ca2+ transporting 2)
- NFATC3 (nuclear factor of activated T cells 3)
- F2RL1 (F2R like trypsin receptor 1)
- S100A10 (S100 calcium binding protein A10)
- ABCC8 (ATP binding cassette subfamily C member 8)
- KCNJ11 (potassium inwardly rectifying channel subfamily J member 11)
- RYR3 (ryanodine receptor 3)
- ENTPD2 (ectonucleoside triphosphate diphosphohydrolase 2)
- SMTN (smoothelin)
- DNAH8 (dynein axonemal heavy chain 8)
- PHEX (phosphate regulating endopeptidase X-linked)
- RYR2 (ryanodine receptor 2)
- KCNN4 (potassium calcium-activated channel subfamily N member 4)
- CALM3 (calmodulin 3)
- CALM2 (calmodulin 2)
- CALM1 (calmodulin 1)
- PLA2G6 (phospholipase A2 group VI)
- S100A6 (S100 calcium binding protein A6)
- CAV2 (caveolin 2)
- ENPEP (glutamyl aminopeptidase)
- TACR3 (tachykinin receptor 3)
- ACTG2 (actin gamma 2, smooth muscle)
- P2RX2 (purinergic receptor P2X 2)
- NRTN (neurturin)
- APRT (adenine phosphoribosyltransferase)
- TRPV4 (transient receptor potential cation channel subfamily V member 4)
- NMU (neuromedin U)
- TPM3 (tropomyosin 3)
- MYH11 (myosin heavy chain 11)
- CSN3 (casein kappa)
- KNG1 (kininogen 1)
- S100A4 (S100 calcium binding protein A4)
- ATF3 (activating transcription factor 3)
- ADRB1 (adrenoceptor beta 1)
- SRF (serum response factor)
- EIF2S1 (eukaryotic translation initiation factor 2 subunit alpha)
- PLA2G1B (phospholipase A2 group IB)
- PDE4A (phosphodiesterase 4A)
- ADCY2 (adenylate cyclase 2)
- GABBR1 (gamma-aminobutyric acid type B receptor subunit 1)
- TAC1 (tachykinin precursor 1)
- ACTG1 (actin gamma 1)
- ADRB2 (adrenoceptor beta 2)
- GLB1 (galactosidase beta 1)
